Organism: Homo sapiens
Source: miEAA, NPInter mature

microRNAs (25):
- hsa-miR-1302
- hsa-miR-1324
- hsa-miR-140-3p
- hsa-miR-186-3p
- hsa-miR-190a-5p
- hsa-miR-190b-5p
- hsa-miR-216a-3p
- hsa-miR-3125
- hsa-miR-3129-5p
- hsa-miR-3149
- hsa-miR-3163
- hsa-miR-376a-3p
- hsa-miR-376b-3p
- hsa-miR-379-3p
- hsa-miR-411-3p
- hsa-miR-421
- hsa-miR-455-3p
- hsa-miR-488-3p
- hsa-miR-489-3p
- hsa-miR-542-3p
- hsa-miR-570-3p
- hsa-miR-576-3p
- hsa-miR-577
- hsa-miR-643
- hsa-miR-6835-3p

microRNA set: RPL39
